Organism: Homo sapiens
Source: ChEA3 tissue library, pancreas
Content: genes co-expressed with the factor in samples of this tissue

Co-expressed genes (300):
ACAP1 PNISR SCAPER NEIL1 MIPOL1 ACACB SZT2 TBC1D8B ADAMTSL3 FCRL5 CCDC144BP RPAP2 CAPS NAIP POLN ECHDC2 ZSCAN30 USHBP1 NOPCHAP1 NKTR KIAA1328 ANKRD36 AKAP9 CROCC ZNF37BP
TTLL3 CROCCP3 CFLAR CAPN3 NOTCH4 PLXDC1 NBPF9 LUC7L3 BAZ2B BLOC1S6 EFHC1 FBXO15 NRDE2 LRRC37A2 GGA1 SLFN12L ANKDD1A INTU FAM228B RNPC3 ANKRD24 HERC2P9 EP400P1 KCNJ5 BPTF
MKNK1 SCAND2P RBM5 ADCY4 ZNF814 NSUN5P1 BDP1 ODF2L RP11-848G14.5 IFT172 POU6F1 ASTN2 ZNF37A SLC2A11 ANKRD26 C3orf62 GOLGA8B TMEM45A CYP51A1P3 BOD1L1 EGFL8 ZNF862 ZNF471 GTF2IP20 AGAP6
QTRT1 N4BP2L2 COLQ PNPLA7 LUC7L GOLGB1 USP8 SSPOP EPB41L4A ANKRD36B TNRC6C ZNF83 AL354822.1 MTATP6P1 ADAM32 CLEC2D GABBR1 PEAK1 KPNA5 GPR155 FNBP4 GABPB2 AP000347.2 CLK3 GOLGA6L5P
ADAMTS10 MT-ND6 YES1P1 ZNF280D TNS2 TSPOAP1 PLA2G6 SPN ZNF611 CCDC57 HTN1 FLT4 FRK SPTLC3 CHKB CCDC191 COL6A4P2 AGER SFT2D2 ZNF605 ATP9B NIBAN3 APBB3 SCARF1 WASH6P
SNED1 CHD3 MROH7 MPHOSPH8 CDRT4 ZNF785 TSHZ2 HEMK1 AMT ZNF506 RILPL1 MST1 HPS4 SRCIN1 CLUHP3 SELENBP1 PHYKPL CIITA TMEM212 CCDC40 NBPF20 CCDC144A IFFO1 RP5-966M1.6 GTF2IRD2
GAS2L2 ELMOD3 VPS13B NPIPB5 MAB21L3 ITGAX KANK3 ASPA CCDC169 LAIR1 ZNF621 NFAM1 CATSPER2 SHPRH PLEKHA5 MTMR9LP CNKSR3 GTF2IRD2B SULT1B1 P2RX7 GGT5 PCSK7 TRIM52 KCNAB3 CPT1C
RBM6 ULK3 MAN2C1 SECISBP2 CYP3A5 BRD10 CCDC90B SGSM2 ZNF383 ANKS3 DNAH1 ACCS NISCH AHSA2P GOLGA4 ARHGEF25 INPP5B PDE1B ZNF793 ZNF224 RP11-526A4.1 ZNF692 ZAP70 SLC26A10P CCDC88B
SRSF11 AL513122.1 RP11-402J7.2 MORC4 SLC27A1 UBAP1L FLT3LG TRIM22 SLC11A1 STARD9 RP11-106M3.2 ASB3 SFXN2 IGHVII-30-43 SLC35E3 MZF1 SFSWAP MYLK3 RP3-449O17.1 CCDC200 IL12RB1 GRM6 CPT1B TRIP11 RASEF
PATJ L3MBTL1 HINFP EFCAB6 TTLL7 NTM ZNF439 RGS11 WASH2P ANKRD20A11P CCDC30 CH17-472G23.4 DMTF1 HEXD ARHGAP4 POLR2J3 CPAMD8 TMEM175 AC092933.4 NEMF TMEM182 RBM25 OR1L6 FAM193B ADAMTS13
PGM5P2 BCAS3 ALPK1 RSF1 GOLGA2P5 INTS3 CLDN5 AC017035.2 MTND2P28 ARHGEF15 DNASE1 CROCCP2 MLLT6 ANKRD12 NPIPB3 SHC2 FAM241A RASSF4 MT-ND4L RP11-514P8.6 CUL9 RP11-974F13.5 CICP27 PHIP ZNF663P
CDC42BPA AGAP5 NPIPA7 TCF25 NADSYN1 PLIN5 SEC31B DNHD1 FHIP2B PILRB CCL19 ATRX RP1-76C18.1 LAT MEI1 ARL17B SPDYE16 CPNE6 BTBD19 FSIP2 RP11-616K22.1 ZNF891 AKAP13 YIPF4 AGO3

Transcription factor: ZMAT1 (zinc finger matrin-type 1)
